internal peptidyl-lysine acetylation
Escherichia coli K-12, Gene Ontology annotations

The addition of an acetyl group to a non-terminal lysine residue in a protein.

Identifier: GO:0018393
Parent terms: is a internal protein amino acid acetylation; is a peptidyl-lysine acetylation
Aspect: biological process
Evidence codes: IDA direct assay; IMP mutant phenotype

Genes annotated directly (6):
- phnO (aminoalkylphosphonate N-acetyltransferase): acts upstream of or within, IMP PMID:30352934
- patZ (peptidyl-lysine N-acetyltransferase): acts upstream of or within, IMP PMID:21696463; IDA PMID:21981926
- yiaC (peptidyl-lysine N-acetyltransferase YiaC): acts upstream of or within, IMP PMID:30352934
- yjaB (peptidyl-lysine N-acetyltransferase YjaB): acts upstream of or within, IMP PMID:30352934
- rimI (protein N-acetyltransferase RimI): acts upstream of or within, IMP PMID:30352934
- cheY (chemotaxis protein CheY): acts upstream of or within, IDA PMID:16630631 | involved in, IMP PMID:20398208
